Organism: Homo sapiens
Source: Harmonizome dataset TargetScan Predicted Nonconserved microRNA Targets
Set type: microRNA
Association: target gene-microRNA associations predicted using nonconserved miRNA seed sequences
Measurement: association by computational motif search

Genes (480):
FBXO48, PSG1, MRPS6, TLCD4, TMEM244, PKP4, ZNF121, QPCT, SPICE1, FREM3, CTCFL, PAWR, UBE2J2, BBS7, REG4, GOLGA6L9, P2RY13, IL12A, SPO11, CCL13, ZBED4, TARBP1, FSAF1, COX17, GALNT3,
TAF5L, ZNF488, ZNF154, SAMSN1, SAV1, TOMM5, NUCKS1, ABCA6, OTOGL, INTS6, ERGIC2, RASSF8, DEFB103B, CAPZA1, KRABD4, SRP54, ZDHHC17, TRAF5, OARD1, FUNDC1, ARAP2, ZNF12, ZNF560, ZNF234, NAA16,
SCGB2A1, TBX18, PTPRZ1, PCDHB2, IL22RA2, TSC22D3, RPGR, B3GALNT1, FYCO1, ZNF587, PABPC4L, ZNF844, HPS1, ZNF658, ZNF350, FKBP5, TRIM37, RFFL, C6orf120, STXBP6, NID1, SLC35A1, ARMC2, DKK2, POTEM,
ZNF780B, SLC17A9, ERO1B, ZNF718, POTEH, S1PR3, POTEG, MVK, THOC2, HS3ST5, SHANK2, NUDT21, NECAB1, GLB1, ARG1, ZNF140, SLC15A5, BPNT1, NT5C1B-RDH14, ZNF85, TMPO, GYPA, CKAP2L, CHRNB3, RXRA,
FAM9C, C1R, PTH2R, GLE1, DNAJC7, CDK17, AZIN1, PCDHB3, ZNF43, NOTCH2, ZNF138, CYP4V2, RNF168, CHRFAM7A, PTPRC, CASK, IFIT1B, PPP2R3B, GOLGA6A, GOLGA6B, SLC33A1, CADPS, ZNF763, FIBIN, GDA,
ZNF540, CHRNA7, MKI67, PLPP3, ETV3L, EPPK1, GRPEL2, DCLRE1A, ZNF266, IBTK, CXCL5, ERLIN1, MAP6D1, HNRNPA1L2, CAPN9, CD8B, BNIP3L, ZNF608, ZNF678, ASAH1, KISS1R, TBC1D25, ZNF596, KLHL30, FYB2,
PRR13, INHBA, ARHGAP18, ZNF439, PRR32, NELFCD, ZNF117, SMAD5, SMIM10, SNX29, IVNS1ABP, PYHIN1, ZNF480, SESN1, PGF, TOR1B, PANX3, RPL31, ODAD1, DUS1L, KIT, DSE, CALCR, LRRC8C, PIGN,
SIMC1, PHAX, LINC02872, THEMIS2, CCDC34, PCGF2, MAPRE2, XIAP, CD160, BIRC5, PIAS2, RPS27L, FSTL5, ABHD16A, CBLB, OLFM3, MNT, DMRTC1B, SEC23A, SRPK1, ATP6V1G2, DMRTC1, ZNF880, ADH5, RHD,
TESMIN, ANKRD23, TNFRSF17, DPYS, PTPRJ, TMEM100, FAHD1, ZFP1, ZNF503, OBI1, PLCB1, DNER, JUNB, SPATA22, PRKCB, HMGCL, SMIM8, PSME3IP1, RBMX, PRPF38B, MID2, RUVBL1, ZNF462, FGD5, NSG1,
ZNF544, SPMIP9, MATN2, CIRSR, SLC22A2, KCTD9, SZT2, TRAPPC10, BUB3, NSD2, ADAM12, MSL2, ZNF302, FBXO30, SLC40A1, FAM20B, ZNF780A, CNGB1, CLBA1, IL1RN, OSBPL2, BEST3, CARD14, GATA3, SLC7A7,
SLC30A9, GDAP2, TAGAP, SLCO2A1, TNPO3, ABHD13, IGSF3, FANCM, RALYL, SIRAL1, ZNF155, SAA1, B3GNT2, ZDHHC21, COQ10A, IFIT5, PIWIL4, LRIT3, CDH18, SLCO1B1, ANO3, ZNF197, MGAT4A, PPM1A, ZNF37A,
ZKSCAN2, ZNF250, PRR11, JAK1, PSME4, RNF20, BTN1A1, HGF, SLC11A2, PBLD, RCAN1, TRDMT1, CCZ1B, MCC, TRIM55, TRAK1, TMPRSS11BNL, ARHGAP5, ZNF569, ZNF286B, SND1, IL15, RNF34, GID4, TSLIG2,
CCZ1, CEP41, CUL4A, PUM1, PTGIS, BRINP3, LILRA6, TSC1, ADRB3, ZNF614, ZBTB9, PABIR3, SLC6A2, ZNF709, SEPTIN8, LRP4, GOLGA6D, ATG2B, CALB2, PEG3, ABI2, HSBP1L1, HAUS4, CASQ2, TRPV6,
LANCL3, OR51E2, PHF11, A4GNT, ERP29, CAPN2, MCMBP, TMOD2, ZNF217, CAVIN2, ALDH1L2, ZNF682, PPM1E, KPNA1, IGSF1, COL11A2, GCFC2, UBXN7, KTI12, DLX4, RETREG3, BTD, PGAM4, RNASEH1, PDK1,
PKIB, PTPN22, TFAP2B, MAN2C1, TMEM165, GUCA1B, MTRES1, ZXDA, HSPA12B, SLC8A1, MPV17L2, PLCB4, TSPAN5, C7orf25, MAGEA10, LCORL, BRD1, RNF146, ADAM8, HGSNAT, FAM76A, PSPH, TLCD3A, TCP10L2, PRR15,
CMKLR1, H6PD, PDSS1, PDCD1LG2, MAB21L4, SPATA9, RPS6KA1, ATP1A1, TEC, FAM174B, NIPSNAP3B, PROM2, KDELR2, MACO1, LMBRD1, GAREM2, PIGT, ZKSCAN3, NDUFAF4, DENND4C, RPP38-DT, RPS24, RCN2, FAM53C, BLOC1S2,
KRTAP4-3, ATCAY, TNFAIP8, KPNA2, CA13, CFAP300, AGPAT5, DAZAP2, VSIG1, SP100, GLT8D2, PERP, EXOSC3, TNPO1, FRA10AC1, LARS2, FCAMR, ECSCR, HMGN4, NFKBID, TMPRSS11D, SC5D, KIAA1755, ZNF721, RPS21,
CBLN4, CCDC144A, HINT3, MUC15, GFRA1, TTC19, TMEM33, AKAP10, RAX, HMGCR, ACOX1, PLAT, RAB33B, KERA, TCF3, MKS1, GK5, ZNF195, POLI, PFDN4, ANKS1B, SUGP2, SORD, CWC27, LRRC75A,
L3MBTL1, KCNMB2, NXPH2, MYF6, ANKRD28, CCN3, MTX2, ZNF841, PIH1D2, WWP1, DOCK5, ARPP19, NDRG3, TNFRSF1B, RFPL4B, IDS, TCHH, MTHFSD, QKI, PGM2L1, HECTD1, FBXO22, ABCB10, EFCAB13, EFCAB14,
CDKN2B, SEC22C, PPP2CB, NOD1, ZNF33A

Gene set: hsa-miR-3692
Link: http://www.targetscan.org/cgi-bin/targetscan/vert_70/targetscan.cgi?mirg=hsa-miR-3692
